# GOBP_NEGATIVE_REGULATION_OF_RECEPTOR_MEDIATED_ENDOCYTOSIS

Organism: Mus musculus
Source: MSigDB 2026.2.Mm, GO biological process

negative regulation of receptor-mediated endocytosis

Members (29):
- Abca2 (ATP-binding cassette, sub-family A member 2)
- Adipoq (adiponectin, C1Q and collagen domain containing)
- Ankrd13a (ankyrin repeat domain 13a)
- Ankrd13b (ankyrin repeat domain 13b)
- Ankrd13d (ankyrin repeat domain 13 family, member D)
- Anxa2 (annexin A2)
- Apoc1 (apolipoprotein C-I)
- Apoc2 (apolipoprotein C2)
- Apoc3 (apolipoprotein C-III)
- Atxn2 (ataxin 2)
- B2m (beta-2 microglobulin)
- Dlg4 (discs large MAGUK scaffold protein 4)
- Fmr1 (fragile X messenger ribonucleoprotein 1)
- Lrpap1 (low density lipoprotein receptor-related protein associated protein 1)
- Lrrtm1 (leucine rich repeat transmembrane neuronal 1)
- Lrrtm2 (leucine rich repeat transmembrane neuronal 2)
- Mtmr2 (myotubularin related protein 2)
- Necab2 (N-terminal EF-hand calcium binding protein 2)
- Neu3 (neuraminidase 3)
- Pcsk9 (proprotein convertase subtilisin/kexin type 9)
- Picalm (phosphatidylinositol binding clathrin assembly protein)
- Rabgef1 (RAB guanine nucleotide exchange factor (GEF) 1)
- Rin3 (Ras and Rab interactor 3)
- Sdcbp (syndecan binding protein)
- Sh3gl3 (SH3-domain GRB2-like 3)
- Syt11 (synaptotagmin XI)
- Ubqln2 (ubiquilin 2)
- Unc119 (unc-119 lipid binding chaperone)
- Wdr54 (WD repeat domain 54)

Exact source: GO:0048261
